RMDN3 (Homo sapiens): relations recorded in curated interaction databases

RMDN3 interacts with ABCD3 (BioGRID) [PMID 32877691]; ABHD10 (BioGRID) [PMID 33961781]; ACBD3 (BioGRID) [PMID 32877691]; ACBD5 (BioGRID) [PMID 32877691]; ACSL3 (BioGRID) [PMID 32877691]; AGMAT (BioGRID) [PMID 33961781]; AGR2 (BioGRID) [PMID 30575818]; AKAP1 (BioGRID) [PMID 32877691, 34079125]; ALDH3A2 (BioGRID) [PMID 32877691]; ANKLE2 (BioGRID) [PMID 32877691]; ANLN (BioGRID) [PMID 31586073]; APOOL (BioGRID) [PMID 27499296]; AQP12B (BioGRID) [PMID 33961781]; ARMCX2 (BioGRID) [PMID 32877691]; ARMCX3 (BioGRID) [PMID 32877691]; ARMCX4 (BioGRID) [PMID 32877691]; ARRB2 (BioGRID) [PMID 32877691]; ATP2A3 (BioGRID) [PMID 33961781]; ATP6AP1 (BioGRID) [PMID 32877691]; ATP6AP2 (BioGRID) [PMID 32877691]; ATP6V1A (BioGRID) [PMID 22939629]; ATP6V1H (BioGRID) [PMID 22939629]; ATPAF1 (BioGRID) [PMID 32877691]; AUP1 (BioGRID) [PMID 32877691]; B3GNT3 (BioGRID) [PMID 33961781].
RMDN3 interacts with BCAP31 (BioGRID) [PMID 32877691]; BSG (BioGRID) [PMID 34709727]; C2CD2L (BioGRID) [PMID 32877691]; C3orf52 (BioGRID) [PMID 33961781]; C9orf72 (BioGRID) [PMID 32877691]; CAMK1D (BioGRID) [PMID 33961781]; CAMLG (BioGRID) [PMID 32877691]; CCDC115 (BioGRID) [PMID 32877691]; CCDC138 (BioGRID) [PMID 32877691]; CCDC25 (BioGRID) [PMID 32877691]; CCDC47 (BioGRID) [PMID 32877691]; CCDC77 (BioGRID) [PMID 32877691]; CCNB1 (BioGRID) [PMID 32877691]; CDCA3 (BioGRID) [PMID 32877691]; CDKAL1 (BioGRID) [PMID 32877691]; CDS2 (BioGRID) [PMID 33961781]; CENPF (BioGRID) [PMID 32877691]; CFTR (IntAct) [PMID 36012204]; CHCHD3 (BioGRID) [PMID 32877691]; CHMP7 (BioGRID) [PMID 32877691]; CIB3 (BioGRID) [PMID 33961781]; CISD1 (BioGRID) [PMID 32877691]; CKAP2 (BioGRID) [PMID 32877691]; CKAP4 (BioGRID) [PMID 32877691, 34079125]; CLCC1 (BioGRID) [PMID 32877691].
RMDN3 interacts with CLEC16A (BioGRID) [PMID 36538041]; CRELD1 (BioGRID) [PMID 33961781]; CSGALNACT2 (BioGRID) [PMID 33961781]; CSNK1D (BioGRID) [PMID 32877691]; CSNK1E (BioGRID) [PMID 32877691]; CSTPP1 (BioGRID) [PMID 32877691]; CYB561D2 (IntAct/BioGRID) [PMID 32296183]; CYSRT1 (BioGRID) [PMID 22939629]; DAPK3 (BioGRID) [PMID 32877691]; DDRGK1 (BioGRID) [PMID 32877691]; DDX24 (BioGRID) [PMID 32877691]; DIAPH3 (BioGRID) [PMID 32877691]; DNM1L (BioGRID) [PMID 32877691]; DUSP22 (BioGRID) [PMID 28675297]; DVL1 (BioGRID) [PMID 32877691]; DYNC2I1 (BioGRID) [PMID 32877691]; EGFL8 (IntAct/BioGRID) [PMID 21988832]; EGLN1 (BioGRID) [PMID 32877691]; EGLN3 (BioGRID) [PMID 26972000]; EHBP1 (BioGRID) [PMID 32877691]; EIF2AK3 (BioGRID) [PMID 32877691]; ELAVL1 (BioGRID) [PMID 22939629]; EMC1 (BioGRID) [PMID 32877691]; EMC2 (BioGRID) [PMID 32877691]; EMC3 (BioGRID) [PMID 32877691].
RMDN3 interacts with EMC4 (BioGRID) [PMID 32877691]; EMC7 (BioGRID) [PMID 32877691]; EMC8 (BioGRID) [PMID 32877691]; EMD (BioGRID) [PMID 32877691]; EMP3 (IntAct/BioGRID) [PMID 32296183]; ESR1 (IntAct/BioGRID) [PMID 31527615]; ESR2 (IntAct/BioGRID) [PMID 21182203, 29509190]; ESYT1 (BioGRID) [PMID 32877691]; ESYT2 (BioGRID) [PMID 32877691]; EXD2 (BioGRID) [PMID 32877691]; FAF2 (BioGRID) [PMID 32877691]; FAM111B (BioGRID) [PMID 32877691]; FAM162A (BioGRID) [PMID 22939629]; FAM3C (IntAct/BioGRID) [PMID 22939629, 32296183]; FDPS (BioGRID) [PMID 33961781]; FFAR1 (BioGRID) [PMID 33961781]; FGFR1OP2 (BioGRID) [PMID 32877691]; FIS1 (BioGRID) [PMID 32877691]; FKBP8 (BioGRID) [PMID 32877691]; FNDC11 (BioGRID) [PMID 33961781]; FNDC3A (BioGRID) [PMID 32877691]; FOXA3 (IntAct/BioGRID) [PMID 25609649]; FOXL1 (IntAct/BioGRID) [PMID 25609649]; GANAB (BioGRID) [PMID 32877691]; GEN1 (BioGRID) [PMID 32877691].
RMDN3 interacts with GIMAP1 (IntAct/BioGRID) [PMID 32296183]; GK (BioGRID) [PMID 32877691]; GORASP2 (BioGRID) [PMID 22939629]; GPM6A (BioGRID) [PMID 26186194]; GPN3 (BioGRID) [PMID 33961781]; GRAMD1A (BioGRID) [PMID 32877691]; HINT1 (BioGRID) [PMID 32877691]; HK1 (BioGRID) [PMID 32877691]; HLA-DPA1 (BioGRID) [PMID 26186194]; HNRNPD (BioGRID) [PMID 22939629]; HNRNPDL (BioGRID) [PMID 22939629]; HSCB (IntAct/BioGRID) [PMID 28380382]; HSP90B1 (BioGRID) [PMID 32877691]; HSPA5 (BioGRID) [PMID 22939629]; HSPA8 (BioGRID) [PMID 32687490]; HTR1B (BioGRID) [PMID 33961781]; HYOU1 (BioGRID) [PMID 32877691]; ILF3 (BioGRID) [PMID 22939629]; IMMT (BioGRID) [PMID 32877691]; INF2 (BioGRID) [PMID 32877691]; INSIG2 (BioGRID) [PMID 33961781]; INSYN1 (BioGRID) [PMID 33961781]; JPH1 (BioGRID) [PMID 32877691]; KCNK1 (BioGRID) [PMID 33961781]; KCNK16 (BioGRID) [PMID 33961781].
RMDN3 interacts with KCNK18 (BioGRID) [PMID 33961781]; KIF14 (BioGRID) [PMID 31586073]; KIF2A (BioGRID) [PMID 32877691]; KIF2C (BioGRID) [PMID 32877691]; LARP4 (BioGRID) [PMID 32877691]; LBR (BioGRID) [PMID 32877691]; LEMD3 (BioGRID) [PMID 32877691]; LHFPL5 (IntAct/BioGRID) [PMID 32296183]; LMAN1 (BioGRID) [PMID 35271311]; LMBR1L (BioGRID) [PMID 31073040]; LMF2 (BioGRID) [PMID 32877691]; LRRC49 (BioGRID) [PMID 32877691]; LRRC59 (BioGRID) [PMID 32877691, 34079125]; LUZP1 (BioGRID) [PMID 32877691]; MACO1 (BioGRID) [PMID 32877691]; MAP7D3 (BioGRID) [PMID 32877691]; MAPK1 (BioGRID) [PMID 25862004]; MARCHF2 (BioGRID) [PMID 32877691]; MARCHF5 (BioGRID) [PMID 32877691, 34964862]; MARK2 (BioGRID) [PMID 32877691]; MAVS (BioGRID) [PMID 32877691]; MDC1 (BioGRID) [PMID 22990118]; MFF (BioGRID) [PMID 32877691]; MIA3 (BioGRID) [PMID 32877691]; MIOX (BioGRID) [PMID 33961781].
RMDN3 interacts with MIS18A (BioGRID) [PMID 32877691]; MIS18BP1 (BioGRID) [PMID 32877691]; MMGT1 (BioGRID) [PMID 32877691]; MOB4 (BioGRID) [PMID 32877691]; MOSPD2 (IntAct/BioGRID) [PMID 29858488, 32877691]; MTCH1 (BioGRID) [PMID 32877691]; MTCH2 (BioGRID) [PMID 32877691]; MTFR1 (BioGRID) [PMID 32877691]; MTFR1L (BioGRID) [PMID 32877691]; MTFR2 (BioGRID) [PMID 32877691]; MYO19 (BioGRID) [PMID 32877691]; NAAA (BioGRID) [PMID 33961781]; NAGA (BioGRID) [PMID 33961781]; NEUROG3 (IntAct/BioGRID) [PMID 28514442, 33961781]; NFX1 (BioGRID) [PMID 32877691]; NRM (IntAct/BioGRID) [PMID 32296183]; NRP1 (BioGRID) [PMID 34709727]; NSDHL (BioGRID) [PMID 32877691]; NUP155 (BioGRID) [PMID 32877691, 34079125]; OCIAD1 (BioGRID) [PMID 32877691]; OCRL (BioGRID) [PMID 32877691]; OPTN (BioGRID) [PMID 31723608]; OTULIN (BioGRID) [PMID 33961781]; OTULINL (BioGRID) [PMID 31056421]; PBXIP1 (BioGRID) [PMID 33961781].
RMDN3 interacts with PDCL (BioGRID) [PMID 32877691]; PDIA3 (BioGRID) [PMID 32877691]; PDIA4 (BioGRID) [PMID 32877691]; PEBP1 (BioGRID) [PMID 32877691]; PELI2 (IntAct/BioGRID) [PMID 32296183]; PEX1 (BioGRID) [PMID 32877691]; PEX14 (BioGRID) [PMID 32877691]; PEX19 (BioGRID) [PMID 33961781]; PEX5 (BioGRID) [PMID 32877691]; PFKFB2 (IntAct/BioGRID) [PMID 26496610]; PGBD5 (BioGRID) [PMID 32877691]; PGRMC2 (BioGRID) [PMID 32877691]; PHETA1 (BioGRID) [PMID 33961781]; PIGH (BioGRID) [PMID 33961781]; PIK3C2A (BioGRID) [PMID 32877691]; PLP1 (IntAct/BioGRID) [PMID 32296183]; PREB (BioGRID) [PMID 32877691]; PRKACA (BioGRID) [PMID 32877691]; PRKAR2A (BioGRID) [PMID 32877691]; PRKAR2B (BioGRID) [PMID 32877691]; PRKCSH (BioGRID) [PMID 32877691]; PRKN (BioGRID) [PMID 35509820]; PRNP (IntAct/BioGRID) [PMID 29791485, 36543142]; PSEN1 (IntAct/BioGRID) [PMID 21163940]; PTPN1 (IntAct/BioGRID) [PMID 20627780, 21972092, 25862004, 32877691].
RMDN3 interacts with RAB5C (IntAct/BioGRID) [PMID 26496610]; RAB7A (BioGRID) [PMID 34432599]; RABL3 (BioGRID) [PMID 32877691]; RAC2 (BioGRID) [PMID 31871319]; RAF1 (BioGRID) [PMID 25862004]; RHOT2 (BioGRID) [PMID 32877691]; RIC8A (BioGRID) [PMID 33961781]; RMDN2 (IntAct/BioGRID) [PMID 26186194, 28514442, 33961781]; RPGRIP1L (BioGRID) [PMID 32877691]; RPN1 (BioGRID) [PMID 32877691]; S1PR1 (BioGRID) [PMID 33961781]; SCFD1 (BioGRID) [PMID 32877691]; SCYL2 (BioGRID) [PMID 32877691]; SEC22B (BioGRID) [PMID 32877691]; SEC61B (BioGRID) [PMID 34079125]; SEC62 (BioGRID) [PMID 32788342]; SEC63 (BioGRID) [PMID 32877691]; SECISBP2 (BioGRID) [PMID 32877691]; SELENOH (BioGRID) [PMID 32877691]; SIRT2 (BioGRID) [PMID 32877691]; SLC13A3 (IntAct/BioGRID) [PMID 32296183]; SLC25A46 (BioGRID) [PMID 32877691]; SLC30A8 (IntAct/BioGRID) [PMID 32296183]; SLC39A4 (BioGRID) [PMID 33961781]; SLC7A1 (BioGRID) [PMID 33961781].
RMDN3 interacts with SLC7A14 (BioGRID) [PMID 33961781]; SLMAP (BioGRID) [PMID 32877691]; SMCR8 (BioGRID) [PMID 32877691]; SMG6 (BioGRID) [PMID 32877691]; SMPD4 (BioGRID) [PMID 32877691]; SNAP29 (BioGRID) [PMID 32877691]; SNAP47 (BioGRID) [PMID 32877691]; SP110 (BioGRID) [PMID 31753913]; SPATS2 (BioGRID) [PMID 32877691]; SPRTN (BioGRID) [PMID 33567341]; SRPRA (BioGRID) [PMID 32877691]; SRPRB (BioGRID) [PMID 32877691]; STBD1 (BioGRID) [PMID 32877691]; STIM1 (BioGRID) [PMID 32877691]; STIM2 (BioGRID) [PMID 32877691]; STRIP1 (BioGRID) [PMID 32877691]; STRN (BioGRID) [PMID 32877691]; STRN3 (BioGRID) [PMID 32877691]; STRN4 (BioGRID) [PMID 32877691]; STT3B (BioGRID) [PMID 32877691]; STX2 (IntAct/BioGRID) [PMID 32296183]; STX3 (IntAct/BioGRID) [PMID 32296183]; STX5 (BioGRID) [PMID 32877691]; TACC1 (BioGRID) [PMID 32877691]; TANC1 (BioGRID) [PMID 32877691].
RMDN3 interacts with TAX1BP1 (BioGRID) [PMID 31723608]; TBL2 (BioGRID) [PMID 32877691]; TDRKH (BioGRID) [PMID 32877691]; TEX264 (BioGRID) [PMID 32877691]; TF (IntAct/BioGRID) [PMID 32296183]; TFRC (IntAct/BioGRID) [PMID 32296183]; THEM6 (BioGRID) [PMID 32877691]; TIMM17B (BioGRID) [PMID 22939629]; TMEM100 (IntAct/BioGRID) [PMID 32296183]; TMEM131 (BioGRID) [PMID 32877691]; TMEM140 (IntAct/BioGRID) [PMID 32296183]; TMEM147 (IntAct/BioGRID) [PMID 32296183]; TMEM203 (IntAct/BioGRID) [PMID 32296183]; TMEM209 (BioGRID) [PMID 32877691]; TMEM214 (BioGRID) [PMID 32877691]; TMEM243 (IntAct/BioGRID) [PMID 32296183]; TOMM20 (IntAct/BioGRID) [PMID 29568061]; TOMM22 (IntAct/BioGRID) [PMID 29568061]; TOMM40 (BioGRID) [PMID 22939629]; TOR1A (BioGRID) [PMID 33961781]; TOR1AIP1 (BioGRID) [PMID 32877691]; TOR1AIP2 (BioGRID) [PMID 32877691]; TOR3A (BioGRID) [PMID 33961781]; TRDN (BioGRID) [PMID 33961781]; TRIM13 (BioGRID) [PMID 32877691].
RMDN3 interacts with TRIM67 (BioGRID) [PMID 36215168]; TTC13 (BioGRID) [PMID 32877691]; TTC17 (BioGRID) [PMID 32877691]; TTK (BioGRID) [PMID 32877691]; TUT7 (BioGRID) [PMID 32877691]; UBXN4 (BioGRID) [PMID 32877691]; UCK2 (BioGRID) [PMID 33961781]; UFL1 (BioGRID) [PMID 32807901]; UPF2 (BioGRID) [PMID 32877691]; UPF3B (BioGRID) [PMID 32877691]; USP15 (BioGRID) [PMID 29299163]; USP30 (BioGRID) [PMID 32877691]; VAMP3 (IntAct/BioGRID) [PMID 32296183]; VANGL1 (BioGRID) [PMID 32877691]; VANGL2 (BioGRID) [PMID 32877691]; VAPA (IntAct/BioGRID) [PMID 21900206, 26496610, 28514442, 32877691, 33961781, 35271311]; VAPB (IntAct/BioGRID) [PMID 26186194, 28514442, 30841933, 32877691, 33961781, 34964862 and 1 more]; VEZT (BioGRID) [PMID 32877691]; VIRMA (BioGRID) [PMID 29507755]; VKORC1 (IntAct/BioGRID) [PMID 32296183]; VMA21 (BioGRID) [PMID 32877691]; VPS13A (BioGRID) [PMID 32877691]; VPS13D (BioGRID) [PMID 32877691]; VPS33B (BioGRID) [PMID 32877691]; VRK2 (BioGRID) [PMID 32877691].
RMDN3 interacts with WDR41 (BioGRID) [PMID 32877691]; WNK1 (IntAct) [PMID 20936779]; YKT6 (BioGRID) [PMID 32877691]; YWHAB (IntAct/BioGRID/HPRD) [PMID 15324660, 17353931, 18771726, 21972092, 25862004, 28514442 and 2 more]; YWHAE (BioGRID) [PMID 32877691]; YWHAG (IntAct/BioGRID/HPRD) [PMID 15324660, 17353931, 18771726, 20936779, 32877691]; YWHAH (BioGRID) [PMID 32877691]; YWHAQ (BioGRID) [PMID 23444366, 32877691]; YWHAZ (BioGRID) [PMID 20936779, 32877691, 35271311]; ZBTB2 (BioGRID) [PMID 33301849]; ZC3HAV1 (BioGRID) [PMID 32877691]; ZNF598 (BioGRID) [PMID 32877691]; ZRANB1 (BioGRID) [PMID 35944360].